NORFLURAZON
Homo sapiens, DSigDB

Evidence: PubChem bioassay activity

Targets (3):
- ESR1 (estrogen receptor 1): Potency 26.337 uM
- AHR (aryl hydrocarbon receptor): AhR Potency (uM) 11.7379 uM; AhR Potency (uM) 23.4729 uM; Potency 27.306 uM
- NR1I2 (nuclear receptor subfamily 1 group I member 2): Potency 50.1187 uM
